nuclear androgen receptor binding
Xenopus tropicalis, Gene Ontology annotations

Binding to a nuclear androgen receptor.

Identifier: GO:0050681
Synonyms: AR binding
Parent terms: is a nuclear receptor binding
Aspect: molecular function
Evidence codes: IBA biological aspect of ancestor; ISS sequence or structural similarity

Genes annotated directly (2):
- daxx (death-associated protein 6): enables, IBA
- prkcb (protein kinase C beta): enables, ISS
